FOS (Fos proto-oncogene, AP-1 transcription factor subunit) (part 4 of 9)
Homo sapiens, GTRD 20.06

Method: at least one ChIP-seq meta-cluster of the factor in the promoter, -1000 to +100 bp from the transcription start site

Bound genes, continued:
ENSG00000242267, ENSG00000242337, ENSG00000242444, ENSG00000242602, ENSG00000242634, ENSG00000242640, ENSG00000242675, ENSG00000242770, ENSG00000242771, ENSG00000242849, ENSG00000242911, ENSG00000242953, ENSG00000243024, ENSG00000243193, ENSG00000243243, ENSG00000243280, ENSG00000243404, ENSG00000243440, ENSG00000243453, ENSG00000243479, ENSG00000243491, ENSG00000243494, ENSG00000243495, ENSG00000243501, ENSG00000243538,
ENSG00000243696, ENSG00000243766, ENSG00000243802, ENSG00000243864, ENSG00000243925, ENSG00000243961, ENSG00000244036, ENSG00000244065, ENSG00000244076, ENSG00000244167, ENSG00000244239, ENSG00000244265, ENSG00000244286, ENSG00000244300, ENSG00000244301, ENSG00000244346, ENSG00000244358, ENSG00000244479, ENSG00000244513, ENSG00000244541, ENSG00000244560, ENSG00000244573, ENSG00000244619, ENSG00000244627, ENSG00000244653,
ENSG00000244668, ENSG00000244879, ENSG00000245059, ENSG00000245261, ENSG00000245281, ENSG00000245322, ENSG00000245330, ENSG00000245385, ENSG00000245526, ENSG00000245552, ENSG00000245694, ENSG00000245750, ENSG00000245768, ENSG00000245904, ENSG00000245910, ENSG00000245958, ENSG00000246100, ENSG00000246115, ENSG00000246250, ENSG00000246263, ENSG00000246323, ENSG00000246334, ENSG00000246560, ENSG00000246575, ENSG00000246851,
ENSG00000246877, ENSG00000246889, ENSG00000246898, ENSG00000246982, ENSG00000247199, ENSG00000247311, ENSG00000247317, ENSG00000247324, ENSG00000247570, ENSG00000247699, ENSG00000247735, ENSG00000247844, ENSG00000248015, ENSG00000248050, ENSG00000248101, ENSG00000248117, ENSG00000248161, ENSG00000248173, ENSG00000248236, ENSG00000248275, ENSG00000248288, ENSG00000248293, ENSG00000248444, ENSG00000248458, ENSG00000248461,
ENSG00000248503, ENSG00000248538, ENSG00000248539, ENSG00000248577, ENSG00000248578, ENSG00000248587, ENSG00000248626, ENSG00000248652, ENSG00000248668, ENSG00000248687, ENSG00000248693, ENSG00000248696, ENSG00000248702, ENSG00000248715, ENSG00000248740, ENSG00000248780, ENSG00000248807, ENSG00000248840, ENSG00000248846, ENSG00000248867, ENSG00000248884, ENSG00000248925, ENSG00000248926, ENSG00000248966, ENSG00000248986,
ENSG00000248993, ENSG00000248996, ENSG00000249019, ENSG00000249026, ENSG00000249049, ENSG00000249069, ENSG00000249071, ENSG00000249084, ENSG00000249085, ENSG00000249098, ENSG00000249101, ENSG00000249129, ENSG00000249141, ENSG00000249189, ENSG00000249209, ENSG00000249237, ENSG00000249240, ENSG00000249249, ENSG00000249253, ENSG00000249255, ENSG00000249293, ENSG00000249307, ENSG00000249312, ENSG00000249332, ENSG00000249333,
ENSG00000249372, ENSG00000249406, ENSG00000249494, ENSG00000249514, ENSG00000249540, ENSG00000249551, ENSG00000249565, ENSG00000249572, ENSG00000249590, ENSG00000249599, ENSG00000249623, ENSG00000249664, ENSG00000249669, ENSG00000249673, ENSG00000249679, ENSG00000249689, ENSG00000249721, ENSG00000249738, ENSG00000249740, ENSG00000249743, ENSG00000249746, ENSG00000249755, ENSG00000249776, ENSG00000249786, ENSG00000249806,
ENSG00000249840, ENSG00000249881, ENSG00000249898, ENSG00000249965, ENSG00000249970, ENSG00000250048, ENSG00000250049, ENSG00000250061, ENSG00000250068, ENSG00000250091, ENSG00000250129, ENSG00000250159, ENSG00000250166, ENSG00000250195, ENSG00000250222, ENSG00000250244, ENSG00000250247, ENSG00000250257, ENSG00000250258, ENSG00000250264, ENSG00000250271, ENSG00000250299, ENSG00000250309, ENSG00000250330, ENSG00000250339,
ENSG00000250346, ENSG00000250349, ENSG00000250362, ENSG00000250400, ENSG00000250424, ENSG00000250474, ENSG00000250507, ENSG00000250564, ENSG00000250600, ENSG00000250602, ENSG00000250603, ENSG00000250629, ENSG00000250634, ENSG00000250644, ENSG00000250658, ENSG00000250666, ENSG00000250678, ENSG00000250692, ENSG00000250725, ENSG00000250727, ENSG00000250760, ENSG00000250770, ENSG00000250771, ENSG00000250815, ENSG00000250839,
ENSG00000250900, ENSG00000250906, ENSG00000250910, ENSG00000250914, ENSG00000250929, ENSG00000250938, ENSG00000251003, ENSG00000251011, ENSG00000251015, ENSG00000251079, ENSG00000251131, ENSG00000251135, ENSG00000251151, ENSG00000251161, ENSG00000251187, ENSG00000251196, ENSG00000251249, ENSG00000251298, ENSG00000251301, ENSG00000251317, ENSG00000251357, ENSG00000251405, ENSG00000251431, ENSG00000251438, ENSG00000251439,
ENSG00000251440, ENSG00000251445, ENSG00000251484, ENSG00000251504, ENSG00000251508, ENSG00000251520, ENSG00000251526, ENSG00000251535, ENSG00000251537, ENSG00000251569, ENSG00000251571, ENSG00000251614, ENSG00000251635, ENSG00000251661, ENSG00000251670, ENSG00000251675, ENSG00000251802, ENSG00000251999, ENSG00000252011, ENSG00000252139, ENSG00000252192, ENSG00000252211, ENSG00000252238, ENSG00000252284, ENSG00000252408,
ENSG00000252409, ENSG00000252804, ENSG00000252824, ENSG00000253047, ENSG00000253102, ENSG00000253105, ENSG00000253114, ENSG00000253118, ENSG00000253120, ENSG00000253125, ENSG00000253172, ENSG00000253173, ENSG00000253181, ENSG00000253186, ENSG00000253217, ENSG00000253227, ENSG00000253233, ENSG00000253234, ENSG00000253257, ENSG00000253266, ENSG00000253320, ENSG00000253330, ENSG00000253338, ENSG00000253379, ENSG00000253380,
ENSG00000253390, ENSG00000253394, ENSG00000253395, ENSG00000253428, ENSG00000253434, ENSG00000253445, ENSG00000253455, ENSG00000253468, ENSG00000253496, ENSG00000253520, ENSG00000253535, ENSG00000253543, ENSG00000253549, ENSG00000253552, ENSG00000253553, ENSG00000253567, ENSG00000253568, ENSG00000253577, ENSG00000253582, ENSG00000253590, ENSG00000253603, ENSG00000253606, ENSG00000253610, ENSG00000253618, ENSG00000253633,
ENSG00000253666, ENSG00000253669, ENSG00000253677, ENSG00000253688, ENSG00000253691, ENSG00000253695, ENSG00000253698, ENSG00000253702, ENSG00000253707, ENSG00000253720, ENSG00000253784, ENSG00000253794, ENSG00000253810, ENSG00000253819, ENSG00000253822, ENSG00000253823, ENSG00000253832, ENSG00000253852, ENSG00000253887, ENSG00000253908, ENSG00000253912, ENSG00000253917, ENSG00000253919, ENSG00000253930, ENSG00000253971,
ENSG00000253981, ENSG00000253997, ENSG00000254010, ENSG00000254027, ENSG00000254054, ENSG00000254064, ENSG00000254067, ENSG00000254086, ENSG00000254105, ENSG00000254119, ENSG00000254120, ENSG00000254151, ENSG00000254163, ENSG00000254170, ENSG00000254173, ENSG00000254195, ENSG00000254255, ENSG00000254272, ENSG00000254275, ENSG00000254286, ENSG00000254305, ENSG00000254310, ENSG00000254328, ENSG00000254363, ENSG00000254427,
ENSG00000254433, ENSG00000254453, ENSG00000254483, ENSG00000254489, ENSG00000254497, ENSG00000254518, ENSG00000254527, ENSG00000254536, ENSG00000254537, ENSG00000254552, ENSG00000254553, ENSG00000254554, ENSG00000254562, ENSG00000254569, ENSG00000254601, ENSG00000254607, ENSG00000254616, ENSG00000254635, ENSG00000254638, ENSG00000254644, ENSG00000254678, ENSG00000254680, ENSG00000254692, ENSG00000254699, ENSG00000254719,
ENSG00000254727, ENSG00000254732, ENSG00000254733, ENSG00000254755, ENSG00000254762, ENSG00000254779, ENSG00000254780, ENSG00000254786, ENSG00000254791, ENSG00000254811, ENSG00000254842, ENSG00000254853, ENSG00000254854, ENSG00000254860, ENSG00000254879, ENSG00000254887, ENSG00000254894, ENSG00000254929, ENSG00000254952, ENSG00000254979, ENSG00000254992, ENSG00000255007, ENSG00000255027, ENSG00000255033, ENSG00000255035,
ENSG00000255039, ENSG00000255045, ENSG00000255057, ENSG00000255073, ENSG00000255093, ENSG00000255104, ENSG00000255121, ENSG00000255122, ENSG00000255128, ENSG00000255136, ENSG00000255139, ENSG00000255144, ENSG00000255145, ENSG00000255155, ENSG00000255159, ENSG00000255198, ENSG00000255207, ENSG00000255221, ENSG00000255226, ENSG00000255231, ENSG00000255234, ENSG00000255236, ENSG00000255254, ENSG00000255265, ENSG00000255270,
ENSG00000255292, ENSG00000255300, ENSG00000255318, ENSG00000255326, ENSG00000255327, ENSG00000255354, ENSG00000255376, ENSG00000255377, ENSG00000255400, ENSG00000255427, ENSG00000255432, ENSG00000255439, ENSG00000255443, ENSG00000255465, ENSG00000255471, ENSG00000255507, ENSG00000255508, ENSG00000255513, ENSG00000255515, ENSG00000255517, ENSG00000255519, ENSG00000255533, ENSG00000255552, ENSG00000255556, ENSG00000255568,
ENSG00000255606, ENSG00000255641, ENSG00000255663, ENSG00000255666, ENSG00000255672, ENSG00000255703, ENSG00000255730, ENSG00000255790, ENSG00000255819, ENSG00000255823, ENSG00000255835, ENSG00000255872, ENSG00000255921, ENSG00000255949, ENSG00000255951, ENSG00000255960, ENSG00000255965, ENSG00000255966, ENSG00000255968, ENSG00000256004, ENSG00000256007, ENSG00000256028, ENSG00000256030, ENSG00000256044, ENSG00000256083,
ENSG00000256098, ENSG00000256100, ENSG00000256128, ENSG00000256151, ENSG00000256164, ENSG00000256196, ENSG00000256206, ENSG00000256209, ENSG00000256237, ENSG00000256280, ENSG00000256292, ENSG00000256356, ENSG00000256377, ENSG00000256378, ENSG00000256407, ENSG00000256464, ENSG00000256482, ENSG00000256500, ENSG00000256514, ENSG00000256540, ENSG00000256566, ENSG00000256591, ENSG00000256594, ENSG00000256627, ENSG00000256632,
ENSG00000256640, ENSG00000256646, ENSG00000256678, ENSG00000256721, ENSG00000256725, ENSG00000256742, ENSG00000256769, ENSG00000256803, ENSG00000256825, ENSG00000256843, ENSG00000256851, ENSG00000256861, ENSG00000256906, ENSG00000256925, ENSG00000256943, ENSG00000256950, ENSG00000256966, ENSG00000256972, ENSG00000256984, ENSG00000257048, ENSG00000257052, ENSG00000257062, ENSG00000257065, ENSG00000257097, ENSG00000257135,
ENSG00000257137, ENSG00000257155, ENSG00000257169, ENSG00000257193, ENSG00000257221, ENSG00000257230, ENSG00000257252, ENSG00000257303, ENSG00000257345, ENSG00000257355, ENSG00000257360, ENSG00000257376, ENSG00000257379, ENSG00000257389, ENSG00000257433, ENSG00000257464, ENSG00000257476, ENSG00000257477, ENSG00000257488, ENSG00000257489, ENSG00000257497, ENSG00000257512, ENSG00000257531, ENSG00000257576, ENSG00000257624,
ENSG00000257649, ENSG00000257666, ENSG00000257718, ENSG00000257720, ENSG00000257763, ENSG00000257800, ENSG00000257802, ENSG00000257808, ENSG00000257818, ENSG00000257830, ENSG00000257839, ENSG00000257878, ENSG00000257883, ENSG00000257896, ENSG00000257906, ENSG00000257921, ENSG00000257924, ENSG00000258017, ENSG00000258044, ENSG00000258048, ENSG00000258072, ENSG00000258074, ENSG00000258077, ENSG00000258082, ENSG00000258086,
ENSG00000258101, ENSG00000258104, ENSG00000258114, ENSG00000258128, ENSG00000258130, ENSG00000258179, ENSG00000258186, ENSG00000258197, ENSG00000258215, ENSG00000258224, ENSG00000258230, ENSG00000258256, ENSG00000258285, ENSG00000258311, ENSG00000258325, ENSG00000258380, ENSG00000258384, ENSG00000258404, ENSG00000258427, ENSG00000258457, ENSG00000258465, ENSG00000258467, ENSG00000258469, ENSG00000258476, ENSG00000258493,
ENSG00000258503, ENSG00000258519, ENSG00000258529, ENSG00000258537, ENSG00000258538, ENSG00000258552, ENSG00000258568, ENSG00000258590, ENSG00000258591, ENSG00000258611, ENSG00000258620, ENSG00000258623, ENSG00000258633, ENSG00000258648, ENSG00000258653, ENSG00000258655, ENSG00000258657, ENSG00000258658, ENSG00000258665, ENSG00000258674, ENSG00000258677, ENSG00000258689, ENSG00000258691, ENSG00000258694, ENSG00000258704,
ENSG00000258711, ENSG00000258718, ENSG00000258722, ENSG00000258728, ENSG00000258741, ENSG00000258754, ENSG00000258764, ENSG00000258765, ENSG00000258773, ENSG00000258774, ENSG00000258776, ENSG00000258777, ENSG00000258785, ENSG00000258790, ENSG00000258793, ENSG00000258802, ENSG00000258805, ENSG00000258813, ENSG00000258851, ENSG00000258859, ENSG00000258876, ENSG00000258881, ENSG00000258897, ENSG00000258924, ENSG00000258941,
ENSG00000258955, ENSG00000258956, ENSG00000258957, ENSG00000258967, ENSG00000258981, ENSG00000258982, ENSG00000258989, ENSG00000258998, ENSG00000258999, ENSG00000259003, ENSG00000259023, ENSG00000259053, ENSG00000259054, ENSG00000259059, ENSG00000259060, ENSG00000259066, ENSG00000259068, ENSG00000259080, ENSG00000259084, ENSG00000259088, ENSG00000259098, ENSG00000259109, ENSG00000259115, ENSG00000259130, ENSG00000259132,
ENSG00000259161, ENSG00000259164, ENSG00000259171, ENSG00000259179, ENSG00000259195, ENSG00000259196, ENSG00000259205, ENSG00000259231, ENSG00000259238, ENSG00000259242, ENSG00000259244, ENSG00000259251, ENSG00000259265, ENSG00000259269, ENSG00000259273, ENSG00000259279, ENSG00000259280, ENSG00000259287, ENSG00000259288, ENSG00000259315, ENSG00000259316, ENSG00000259319, ENSG00000259320, ENSG00000259334, ENSG00000259340,
ENSG00000259347, ENSG00000259348, ENSG00000259349, ENSG00000259354, ENSG00000259356, ENSG00000259367, ENSG00000259370, ENSG00000259372, ENSG00000259375, ENSG00000259378, ENSG00000259380, ENSG00000259404, ENSG00000259416, ENSG00000259418, ENSG00000259425, ENSG00000259441, ENSG00000259459, ENSG00000259467, ENSG00000259474, ENSG00000259475, ENSG00000259522, ENSG00000259529, ENSG00000259557, ENSG00000259562, ENSG00000259564,
ENSG00000259577, ENSG00000259595, ENSG00000259609, ENSG00000259621, ENSG00000259632, ENSG00000259641, ENSG00000259664, ENSG00000259665, ENSG00000259687, ENSG00000259700, ENSG00000259709, ENSG00000259712, ENSG00000259717, ENSG00000259747, ENSG00000259784, ENSG00000259788, ENSG00000259826, ENSG00000259827, ENSG00000259832, ENSG00000259848, ENSG00000259867, ENSG00000259869, ENSG00000259899, ENSG00000259924, ENSG00000259943,
ENSG00000259953, ENSG00000259984, ENSG00000259987, ENSG00000260000, ENSG00000260005, ENSG00000260007, ENSG00000260018, ENSG00000260031, ENSG00000260057, ENSG00000260081, ENSG00000260093, ENSG00000260101, ENSG00000260123, ENSG00000260148, ENSG00000260156, ENSG00000260170, ENSG00000260173, ENSG00000260213, ENSG00000260219, ENSG00000260233, ENSG00000260247, ENSG00000260249, ENSG00000260255, ENSG00000260274, ENSG00000260285,
ENSG00000260342, ENSG00000260350, ENSG00000260352, ENSG00000260371, ENSG00000260404, ENSG00000260420, ENSG00000260441, ENSG00000260443, ENSG00000260450, ENSG00000260455, ENSG00000260475, ENSG00000260479, ENSG00000260488, ENSG00000260493, ENSG00000260498, ENSG00000260519, ENSG00000260526, ENSG00000260537, ENSG00000260565, ENSG00000260572, ENSG00000260608, ENSG00000260622, ENSG00000260650, ENSG00000260657, ENSG00000260669,
ENSG00000260688, ENSG00000260702, ENSG00000260706, ENSG00000260714, ENSG00000260729, ENSG00000260735, ENSG00000260742, ENSG00000260746, ENSG00000260774, ENSG00000260776, ENSG00000260778, ENSG00000260806, ENSG00000260861, ENSG00000260874, ENSG00000260889, ENSG00000260899, ENSG00000260905, ENSG00000260908, ENSG00000260910, ENSG00000260927, ENSG00000260984, ENSG00000260990, ENSG00000260992, ENSG00000261002, ENSG00000261017,
ENSG00000261029, ENSG00000261045, ENSG00000261067, ENSG00000261071, ENSG00000261130, ENSG00000261190, ENSG00000261202, ENSG00000261215, ENSG00000261220, ENSG00000261227, ENSG00000261235, ENSG00000261242, ENSG00000261299, ENSG00000261303, ENSG00000261315, ENSG00000261348, ENSG00000261395, ENSG00000261420, ENSG00000261423, ENSG00000261431, ENSG00000261439, ENSG00000261459, ENSG00000261471, ENSG00000261485, ENSG00000261487,
ENSG00000261514, ENSG00000261553, ENSG00000261574, ENSG00000261575, ENSG00000261595, ENSG00000261635, ENSG00000261691, ENSG00000261717, ENSG00000261759, ENSG00000261793, ENSG00000261804, ENSG00000261811, ENSG00000261813, ENSG00000261821, ENSG00000261832, ENSG00000261882, ENSG00000261884, ENSG00000261886, ENSG00000262001, ENSG00000262067, ENSG00000262097, ENSG00000262099, ENSG00000262140, ENSG00000262147, ENSG00000262271,
ENSG00000262304, ENSG00000262352, ENSG00000262420, ENSG00000262445, ENSG00000262471, ENSG00000262481, ENSG00000262495, ENSG00000262561, ENSG00000262587, ENSG00000262633, ENSG00000262660, ENSG00000262691, ENSG00000262703, ENSG00000262708, ENSG00000262728, ENSG00000262810, ENSG00000262879, ENSG00000262950, ENSG00000262953, ENSG00000263017, ENSG00000263020, ENSG00000263063, ENSG00000263082, ENSG00000263096, ENSG00000263212,
ENSG00000263237, ENSG00000263252, ENSG00000263293, ENSG00000263307, ENSG00000263370, ENSG00000263551, ENSG00000263648, ENSG00000263682, ENSG00000263709, ENSG00000263748, ENSG00000263798, ENSG00000263809, ENSG00000263829, ENSG00000263873, ENSG00000263884, ENSG00000263917, ENSG00000263934, ENSG00000263963, ENSG00000264031, ENSG00000264057, ENSG00000264116, ENSG00000264148, ENSG00000264187, ENSG00000264488, ENSG00000264538,
ENSG00000264545, ENSG00000264659, ENSG00000264668, ENSG00000264772, ENSG00000264845, ENSG00000264860, ENSG00000264920, ENSG00000265008, ENSG00000265031, ENSG00000265125, ENSG00000265257, ENSG00000265261, ENSG00000265342, ENSG00000265401, ENSG00000265428, ENSG00000265460, ENSG00000265469, ENSG00000265472, ENSG00000265758, ENSG00000265799, ENSG00000265815, ENSG00000265818, ENSG00000265907, ENSG00000266036, ENSG00000266181,
ENSG00000266202, ENSG00000266256, ENSG00000266296, ENSG00000266304, ENSG00000266306, ENSG00000266364, ENSG00000266373, ENSG00000266527, ENSG00000266604, ENSG00000266824, ENSG00000266844, ENSG00000266865, ENSG00000266904, ENSG00000266929, ENSG00000266933, ENSG00000266953, ENSG00000266955, ENSG00000266959, ENSG00000266969, ENSG00000266981, ENSG00000266988, ENSG00000266995, ENSG00000266997, ENSG00000267001, ENSG00000267002,
ENSG00000267005, ENSG00000267022, ENSG00000267059, ENSG00000267082, ENSG00000267097, ENSG00000267110, ENSG00000267120, ENSG00000267140, ENSG00000267142, ENSG00000267144, ENSG00000267147, ENSG00000267148, ENSG00000267150, ENSG00000267154, ENSG00000267166, ENSG00000267168, ENSG00000267173, ENSG00000267174, ENSG00000267179, ENSG00000267188, ENSG00000267191, ENSG00000267194, ENSG00000267199, ENSG00000267227, ENSG00000267239,
ENSG00000267261, ENSG00000267265, ENSG00000267268, ENSG00000267278, ENSG00000267280, ENSG00000267282, ENSG00000267287, ENSG00000267299, ENSG00000267314, ENSG00000267317, ENSG00000267318, ENSG00000267319, ENSG00000267321, ENSG00000267322, ENSG00000267325, ENSG00000267334, ENSG00000267335, ENSG00000267340, ENSG00000267360, ENSG00000267375, ENSG00000267383, ENSG00000267385, ENSG00000267395, ENSG00000267416, ENSG00000267422,
ENSG00000267426, ENSG00000267432, ENSG00000267446, ENSG00000267452, ENSG00000267471, ENSG00000267475, ENSG00000267477, ENSG00000267480, ENSG00000267500, ENSG00000267512, ENSG00000267517, ENSG00000267518, ENSG00000267519, ENSG00000267526, ENSG00000267532, ENSG00000267552, ENSG00000267581, ENSG00000267582, ENSG00000267583, ENSG00000267591, ENSG00000267592, ENSG00000267594, ENSG00000267597, ENSG00000267598, ENSG00000267653,
ENSG00000267656, ENSG00000267662, ENSG00000267676, ENSG00000267699, ENSG00000267712, ENSG00000267725, ENSG00000267733, ENSG00000267737, ENSG00000267740, ENSG00000267741, ENSG00000267744, ENSG00000267750, ENSG00000267751, ENSG00000267764, ENSG00000267775, ENSG00000267786, ENSG00000267827, ENSG00000267852, ENSG00000267858, ENSG00000267905, ENSG00000267952, ENSG00000267986, ENSG00000267990, ENSG00000268015, ENSG00000268061,
ENSG00000268070, ENSG00000268100, ENSG00000268105, ENSG00000268107, ENSG00000268133, ENSG00000268153, ENSG00000268163, ENSG00000268173, ENSG00000268186, ENSG00000268230, ENSG00000268266, ENSG00000268267, ENSG00000268279, ENSG00000268282, ENSG00000268336, ENSG00000268364, ENSG00000268400, ENSG00000268589, ENSG00000268643, ENSG00000268744, ENSG00000268750, ENSG00000268758, ENSG00000268784, ENSG00000268790, ENSG00000268804,
ENSG00000268858, ENSG00000268864, ENSG00000268870, ENSG00000268889, ENSG00000268957, ENSG00000268975, ENSG00000269014, ENSG00000269019, ENSG00000269026, ENSG00000269038, ENSG00000269054, ENSG00000269107, ENSG00000269110, ENSG00000269130, ENSG00000269145, ENSG00000269172, ENSG00000269181, ENSG00000269243, ENSG00000269303, ENSG00000269307, ENSG00000269388, ENSG00000269460, ENSG00000269473, ENSG00000269476, ENSG00000269495,
ENSG00000269514, ENSG00000269516, ENSG00000269519, ENSG00000269533, ENSG00000269546, ENSG00000269549, ENSG00000269580, ENSG00000269588, ENSG00000269590, ENSG00000269711, ENSG00000269749, ENSG00000269755, ENSG00000269761, ENSG00000269800, ENSG00000269806, ENSG00000269837, ENSG00000269859, ENSG00000269907, ENSG00000269921, ENSG00000269945, ENSG00000269961, ENSG00000270024, ENSG00000270069, ENSG00000270090, ENSG00000270111,
ENSG00000270136, ENSG00000270160, ENSG00000270177, ENSG00000270223, ENSG00000270236, ENSG00000270243, ENSG00000270255, ENSG00000270269, ENSG00000270299, ENSG00000270316, ENSG00000270330, ENSG00000270332, ENSG00000270347, ENSG00000270359, ENSG00000270394, ENSG00000270413, ENSG00000270419, ENSG00000270427, ENSG00000270504, ENSG00000270562, ENSG00000270575, ENSG00000270578, ENSG00000270587, ENSG00000270604, ENSG00000270605,
ENSG00000270607, ENSG00000270673, ENSG00000270705, ENSG00000270714, ENSG00000270727, ENSG00000270729, ENSG00000270750, ENSG00000270764, ENSG00000270775, ENSG00000270781, ENSG00000270798, ENSG00000270804, ENSG00000270811, ENSG00000270812, ENSG00000270856, ENSG00000270868, ENSG00000270874, ENSG00000270896, ENSG00000270917, ENSG00000270954, ENSG00000270969, ENSG00000270986, ENSG00000271002, ENSG00000271013, ENSG00000271040,
ENSG00000271086, ENSG00000271099, ENSG00000271113, ENSG00000271128, ENSG00000271137, ENSG00000271219, ENSG00000271264, ENSG00000271335, ENSG00000271353, ENSG00000271361, ENSG00000271380, ENSG00000271414, ENSG00000271426, ENSG00000271430, ENSG00000271486, ENSG00000271526, ENSG00000271536, ENSG00000271538, ENSG00000271547, ENSG00000271560, ENSG00000271598, ENSG00000271600, ENSG00000271609, ENSG00000271631, ENSG00000271644,
ENSG00000271680, ENSG00000271697, ENSG00000271711, ENSG00000271714, ENSG00000271727, ENSG00000271741, ENSG00000271758, ENSG00000271779, ENSG00000271784, ENSG00000271849, ENSG00000271853, ENSG00000271855, ENSG00000271857, ENSG00000271880, ENSG00000271888, ENSG00000271918, ENSG00000271938, ENSG00000271943, ENSG00000271980, ENSG00000271991, ENSG00000272053, ENSG00000272081, ENSG00000272086, ENSG00000272104, ENSG00000272145,
ENSG00000272146, ENSG00000272162, ENSG00000272172, ENSG00000272192, ENSG00000272195, ENSG00000272205, ENSG00000272250, ENSG00000272259, ENSG00000272269, ENSG00000272273, ENSG00000272274, ENSG00000272277, ENSG00000272282, ENSG00000272374, ENSG00000272384, ENSG00000272407, ENSG00000272410, ENSG00000272446, ENSG00000272459, ENSG00000272476, ENSG00000272502, ENSG00000272523, ENSG00000272524, ENSG00000272525, ENSG00000272556,
ENSG00000272562, ENSG00000272617, ENSG00000272645, ENSG00000272647, ENSG00000272657, ENSG00000272661, ENSG00000272662, ENSG00000272677, ENSG00000272679, ENSG00000272692, ENSG00000272693, ENSG00000272714, ENSG00000272721, ENSG00000272734, ENSG00000272741, ENSG00000272752, ENSG00000272762, ENSG00000272772, ENSG00000272801, ENSG00000272822, ENSG00000272853, ENSG00000272865, ENSG00000272869, ENSG00000272888, ENSG00000272894,
ENSG00000272896, ENSG00000272916, ENSG00000272921, ENSG00000272931, ENSG00000272933, ENSG00000272969, ENSG00000272980, ENSG00000272994, ENSG00000273004, ENSG00000273025, ENSG00000273046, ENSG00000273049, ENSG00000273062, ENSG00000273084, ENSG00000273106, ENSG00000273129, ENSG00000273137, ENSG00000273154, ENSG00000273155, ENSG00000273167, ENSG00000273179, ENSG00000273184, ENSG00000273189, ENSG00000273217, ENSG00000273249,
ENSG00000273255, ENSG00000273257, ENSG00000273259, ENSG00000273265, ENSG00000273269, ENSG00000273270, ENSG00000273272, ENSG00000273291, ENSG00000273297, ENSG00000273299, ENSG00000273331, ENSG00000273340, ENSG00000273345, ENSG00000273360, ENSG00000273432, ENSG00000273433, ENSG00000273444, ENSG00000273472, ENSG00000273537, ENSG00000273571, ENSG00000273595, ENSG00000273596, ENSG00000273637, ENSG00000273654, ENSG00000273674,
ENSG00000273721, ENSG00000273724, ENSG00000273734, ENSG00000273763, ENSG00000273784, ENSG00000273812, ENSG00000273904, ENSG00000273948, ENSG00000273961, ENSG00000273998, ENSG00000274086, ENSG00000274127, ENSG00000274150, ENSG00000274154, ENSG00000274173, ENSG00000274259, ENSG00000274293, ENSG00000274299, ENSG00000274322, ENSG00000274347, ENSG00000274381, ENSG00000274396, ENSG00000274414, ENSG00000274430, ENSG00000274500,
ENSG00000274605, ENSG00000274732, ENSG00000274740, ENSG00000274760, ENSG00000274800, ENSG00000274823, ENSG00000274832, ENSG00000274836, ENSG00000274845, ENSG00000274855, ENSG00000274864, ENSG00000274884, ENSG00000274915, ENSG00000274922, ENSG00000274934, ENSG00000274944, ENSG00000275011, ENSG00000275012, ENSG00000275017, ENSG00000275038, ENSG00000275161, ENSG00000275198, ENSG00000275201, ENSG00000275294, ENSG00000275359,
ENSG00000275372, ENSG00000275386, ENSG00000275406, ENSG00000275414, ENSG00000275419, ENSG00000275461, ENSG00000275515, ENSG00000275613, ENSG00000275645, ENSG00000275646, ENSG00000275674, ENSG00000275675, ENSG00000275693, ENSG00000275784, ENSG00000275827, ENSG00000275908, ENSG00000275929, ENSG00000275944, ENSG00000275945, ENSG00000275968, ENSG00000276058, ENSG00000276067, ENSG00000276087, ENSG00000276089, ENSG00000276116
